Set: functions
Species: Homo sapiens
Database: Harmonizome dataset GeneRIF Biological Term Annotations
Set type: biological term
Association: gene-biological term associations from literature-supported statements describing functions of genes
Measurement: association by literature curation

Genes (2848):
A2M, AAAS, AAK1, ABCA1, ABCB1, ABCB11, ABCB5, ABCB9, ABCC1, ABCC4, ABCC5, ABCC6, ABCE1, ABCF1, ABCG2, ABL1, ACAN, ACD, ACE, ACE2, ACHE, ACKR3, ACLY, ACO1, ACOT7,
ACP3, ACSL3, ACSL4, ACTN2, ACTN3, ACTN4, ACTR8, ACTRT1, ACTRT2, ACVR1B, ACVRL1, ADA, ADAM10, ADAM12, ADAM15, ADAM17, ADAM9, ADAMDEC1, ADAMTS1, ADAMTS12, ADAMTS13, ADAMTS4, ADAMTSL4, ADAMTSL5, ADAR,
ADARB1, ADCYAP1, ADGRG6, ADH1B, ADIPOQ, ADIPOR1, ADIPOR2, ADM, ADM2, ADRB2, AEBP1, AFAP1, AFF1, AFF4, AGER, AGO2, AGRN, AGTR1, AGTR2, AHCTF1, AHR, AHSG, AICDA, AIF1, AIFM1,
AIMP1, AIRE, AKAP12, AKR1C2, AKR1C3, AKT1, AKT1S1, AKT2, AKT3, AKTIP, ALAD, ALAS1, ALCAM, ALDH18A1, ALDH2, ALG2, ALK, ALKBH5, ALMS1, ALOX12B, ALOX15, ALOXE3, ALYREF, AMBN, AMFR,
AMH, AMOT, AMY2A, ANG, ANGPT1, ANGPT2, ANGPTL2, ANPEP, ANXA1, ANXA2, ANXA5, AOC3, AOX1, APAF1, APBB1, APC, APCS, APEX1, APIP, APLN, APLNR, APOA1, APOA5, APOBEC3F, APOBEC3G,
APOC1, APOE, APOH, APOM, APP, APPL1, AQP2, AQP4, AQP5, AQP9, AR, ARAF, ARAP2, AREG, ARF1, ARF6, ARFGAP1, ARFGEF1, ARHGAP1, ARHGAP29, ARHGAP31, ARHGAP35, ARHGAP45, ARHGDIA, ARHGDIB,
ARHGDIG, ARHGEF25, ARHGEF7, ARHGEF9, ARID1A, ARID3A, ARID5A, ARL6, ARNT, ARRB1, ARRB2, ARRDC3, ARRDC4, ARSA, ASAP1, ASAP3, ASCL1, ASPM, ASPN, ATAD2, ATAD3A, ATCAY, ATF3, ATF6, ATG101,
ATG12P1, ATG13, ATG14, ATG3, ATM, ATMIN, ATOX1, ATP13A2, ATP1B2, ATP2A2, ATP2C2, ATP5F1B, ATP5IF1, ATP5PF, ATP6AP2, ATP7A, ATP7B, ATP8B1, ATR, ATRIP, ATRX, ATXN1, ATXN3, AURKA, AURKB,
AURKC, AVP, AVPR1A, AXIN1, AXIN2, AXL, B9D1, BACE1, BACE2, BACH1, BAG1, BAG3, BAG4, BAG6, BAIAP2, BAK1, BANF1, BAP1, BARD1, BAX, BBC3, BCAP31, BCCIP, BCKDHB, BCL10,
BCL2, BCL2L1, BCL2L11, BCL2L2, BCL3, BCL6, BCL6B, BCLAF1, BDKRB2, BDNF, BECN1, BECN2, BEST1, BEST2, BGLAP, BID, BIRC2, BIRC5, BLID, BLM, BLVRA, BMAL1, BMI1, BMP2, BMP4,
BMP5, BMS1, BMX, BNC2, BNIP1, BNIP3, BNIP3L, BOK, BOLL, BPIFA1, BPIFB1, BRAF, BRAT1, BRCA1, BRCA2, BRCC3, BRD4, BRD8, BRF1, BRMS1, BSG, BSND, BST2, BTG2, BTRC,
BUB1, BUB1B, C10orf90, C1QBP, C1QTNF1, C2CD2L, C3, C4BPA, C4BPB, C5, C5AR1, C5AR2, CA2, CA9, CAAP1, CACNA1C, CACUL1, CADM1, CADM2, CALD1, CALR, CAMK1D, CAMK4, CAMP, CAND1,
CANX, CAPN10, CAPN2, CAPN3, CARD11, CARD6, CARM1, CASK, CASP1, CASP10, CASP14, CASP2, CASP3, CASP6, CASP8, CASP8AP2, CASP9, CASR, CAV1, CAV3, CAVIN4, CBL, CBLB, CBX2, CBX3,
CBX4, CBX5, CC2D2A, CCAR2, CCDC142, CCDC50, CCDC62, CCDC8, CCKBR, CCL1, CCL17, CCL18, CCL2, CCL4, CCL5, CCL7, CCN1, CCN2, CCN4, CCNA1, CCNB1, CCNC, CCND1, CCND3, CCNDBP1,
CCNE1, CCNE2, CCR2, CCR3, CCR5, CCR6, CCR8, CCS, CD14, CD151, CD160, CD163, CD1A, CD1B, CD1C, CD1D, CD2, CD200R1, CD207, CD209, CD22, CD226, CD244, CD248, CD274,
CD276, CD28, CD300LB, CD33, CD34, CD36, CD38, CD4, CD40, CD40LG, CD44, CD46, CD48, CD5, CD55, CD59, CD63, CD69, CD81, CD82, CD9, CD93, CD96, CD99, CDC20,
CDC25A, CDC25B, CDC25C, CDC34, CDC37L1, CDC42, CDC6, CDC7, CDC73, CDCA5, CDCA7L, CDCP1, CDH1, CDH2, CDH5, CDK1, CDK11B, CDK2, CDK3, CDK4, CDK5, CDK6, CDK7, CDK8, CDKL5,
CDKN1A, CDKN1B, CDKN2A, CDKN2C, CDX2, CDYL, CEACAM1, CEACAM6, CEBPA, CEBPB, CEMIP, CENPC, CENPE, CENPF, CEP131, CEP295, CEP55, CEP57, CERK, CERT1, CES1, CETN2, CETP, CFH, CFL1,
CFLAR, CFTR, CGA, CGB3, CHAT, CHD4, CHD5, CHD7, CHEK1, CHEK2, CHFR, CHGA, CHID1, CHM, CHMP1A, CHMP3, CHMP7, CHRM2, CHRNA3, CHRNA9, CHST10, CHUK, CIAPIN1, CIB1, CIITA,
CIT, CITED1, CITED2, CITED4, CKAP2, CKAP5, CLASP1, CLCN1, CLCNKA, CLCNKB, CLDN1, CLEC12A, CLEC4C, CLEC4D, CLEC4G, CLEC4M, CLEC7A, CLEC9A, CLIC4, CLIP1, CLOCK, CLPTM1L, CLSPN, CLTC, CLU,
CMKLR1, CMTM3, CMTM7, CMTR1, CMYA5, CNEP1R1, CNGA1, CNNM4, CNR1, CNTNAP2, CNTROB, COL12A1, COL14A1, COL18A1, COL7A1, COMMD1, COMP, COMT, COPS5, COPS8, CORO1A, CP, CPA4, CPAP, CPB2,
CPEB1, CPSF6, CR1, CRB2, CRBN, CREB1, CREB3, CREBBP, CREG1, CREM, CRH, CRK, CRMP1, CRP, CRTC2, CRTC3, CRYAA, CRYAB, CSF1, CSF1R, CSF2, CSK, CSN2, CSNK1A1, CSNK1G2,
CSNK2A1, CSNK2B, CST7, CST9, CT45A1, CTBP1, CTCF, CTLA4, CTNNA1, CTNNB1, CTNND1, CTSA, CTSB, CTSL, CTSV, CTTN, CUL1, CUL3, CUL4A, CUL7, CUTC, CUX1, CWC22, CX3CL1, CXCL1,
CXCL10, CXCL11, CXCL12, CXCL14, CXCL16, CXCL2, CXCL3, CXCL8, CXCL9, CXCR1, CXCR2, CXCR3, CXCR4, CYBA, CYBB, CYC1, CYCS, CYGB, CYP19A1, CYP3A4, CYP7B1, DAB2, DAB2IP, DACH1, DAPK1,
DAPK3, DAPP1, DAXX, DAZ1, DAZL, DBF4, DBF4B, DCBLD2, DCD, DCLRE1A, DCLRE1B, DCLRE1C, DCPS, DCTN1, DCUN1D1, DCUN1D3, DDB1, DDB2, DDHD1, DDIT3, DDIT4, DDIT4L, DDR2, DDX17, DDX39A,
DDX39B, DDX3X, DDX5, DEAF1, DEFA1, DEFA5, DEFB1, DEFB103A, DEFB103B, DEFB126, DEFB4A, DEK, DERL2, DES, DET1, DGAT1, DGKA, DGKD, DHFR, DHPS, DHRS2, DHRS4, DHRS9, DHX35, DHX58,
DHX9, DIABLO, DIAPH3, DICER1, DIP2A, DISC1, DKC1, DKK1, DKK2, DKK3, DLG1, DLK1, DMBT1, DMD, DMP1, DMPK, DMTF1, DNA2, DNAJA1, DNAJA3, DNAJB11, DNAJB4, DNAJB6, DNAJC13, DNAJC15,
DNAJC6, DNAL1, DNM1, DNM2, DNMBP, DNMT1, DNMT3A, DNMT3B, DNMT3L, DOCK1, DOCK7, DOCK9, DOK1, DPF2, DPP4, DPP9, DPT, DPYSL2, DR1, DRAXIN, DRD1, DRD2, DRD3, DRD4, DSCAM,
DSG3, DSPP, DST, DTL, DTNBP1, DTX2, DUOX1, DUOX2, DUSP1, DUSP26, DUSP4, DYNC1H1, DYNC2I2, DYNLL1, DYNLRB1, DYNLRB2, DYNLT1, DYRK1A, DYRK1B, DZIP1, E2F1, E2F6, E4F1, EBF1, ECD,
ECT2, EDN1, EDNRA, EEF1A2, EEF1D, EEF1E1, EFHD2, EFNB2, EGF, EGFL7, EGFR, EGLN1, EGLN2, EGLN3, EGR1, EGR2, EGR3, EHD1, EHD3, EHD4, EHMT2, EIF2A, EIF2AK1, EIF2AK2, EIF2AK3,
EIF2AK4, EIF4E, EIF4E2, EIF4G1, EIF5A, ELAC2, ELAVL1, ELF3, ELK1, ELL, ELMO1, EMC10, EMD, EN1, ENC1, ENG, ENKUR, ENPP2, ENTPD1, EP300, EPAS1, EPB41, EPB41L3, EPHA2, EPHB2,
EPHX1, EPM2A, EPN1, EPO, EPOR, EPS8, ERBB2, ERBB3, ERBB4, ERBIN, ERC1, ERCC2, ERCC3, ERCC4, ERCC6, ERCC8, ERGIC1, ERGIC2, ERH, ERLEC1, ERN1, ERRFI1, ESR1, ESR2, ESRP1,
ESRP2, ESRRA, ETS1, ETV6, EVI5, EWSR1, EXO1, EXO5, EXT1, EXTL2, EYA2, EZH2, EZHIP, EZR, F10, F12, F2, F2R, F2RL1, F2RL2, F3, F5, F7, F9, FAAH,
FADD, FADS2, FAF1, FAM111A, FANCA, FANCD2, FANCI, FANCL, FAP, FAS, FASLG, FASTK, FBH1, FBLN1, FBLN5, FBN2, FBN3, FBP1, FBP2, FBXL19, FBXO25, FBXO5, FBXO6, FBXO7, FCAR,
FCER1G, FCER2, FCGR1A, FCGR1BP, FCGR2B, FCGR3A, FCN1, FDPS, FEM1B, FER, FERMT1, FERMT2, FERMT3, FES, FEZF1, FEZF2, FFAR1, FFAR2, FFAR4, FGA, FGB, FGF1, FGF10, FGF2, FGF21,
FGF23, FGF7, FGF9, FGFR1, FGFR4, FGG, FHIT, FHL2, FKBP8, FLCN, FLG, FLNA, FLT1, FLT3, FMR1, FN1, FNBP1L, FOS, FOXA1, FOXC1, FOXC2, FOXO1, FOXO3, FOXO4, FOXP1,
FOXP3, FPR2, FRK, FRMD6, FRZB, FSCN1, FST, FSTL3, FTO, FUBP1, FURIN, FUS, FXN, FYN, FZD4, FZD5, FZR1, GAB2, GABARAPL1, GABBR1, GABPA, GADD45A, GADD45B, GADD45G, GAL,
GAL3ST4, GALP, GALT, GAN, GAPDH, GATA1, GATA4, GATA6, GCG, GCH1, GCHFR, GDF15, GDF9, GDNF, GEMIN5, GEN1, GH1, GHITM, GHRL, GIT1, GIT2, GJA1, GJA3, GJB1, GJB2,
GLCE, GLG1, GLI1, GLIS2, GLRX, GLTP, GLUD1, GLUD2, GM2A, GMEB1, GMFG, GMNN, GNA12, GNA13, GNAI1, GNAL, GNAO1, GNAQ, GNAS, GNB1, GNGT2, GNL3, GNL3L, GNPTAB, GNRH1,
GNRHR, GOLGA4, GOLM1, GOLPH3, GORASP1, GORASP2, GP1BA, GPBAR1, GPC3, GPHN, GPI, GPIHBP1, GPR17, GPR39, GPR61, GPRASP1, GPRC5A, GPRC6A, GPS2, GPSM1, GPX4, GPX7, GRB2, GRB7, GREB1,
GRHL2, GRIN1, GRK2, GRK6, GRN, GRPR, GRSF1, GSK3A, GSK3B, GSN, GSTA1, GSTM1, GSTM2, GSTM3, GTF2I, GTF2IRD2, GULP1, GZMA, GZMB, H1-4, H2AX, H3-3A, H3-3B, H3-4, HABP2,
HABP4, HAND2, HARBI1, HARS1, HAS2, HASPIN, HAVCR2, HBA1, HBA2, HBB, HBG1, HCAR1, HCK, HCRT, HDAC1, HDAC2, HDAC3, HDAC7, HDAC9, HDGF, HDGFL2, HECW2, HEMGN, HEPACAM, HERC2,
HERC5, HEXIM1, HFE, HGF, HIF1A, HIF3A, HIPK2, HK2, HLA-B, HLA-F, HLA-G, HLX, HMGA2, HMGB1, HMGN1, HMOX1, HMOX2, HNF1A, HNF1B, HNF4A, HNRNPA1, HNRNPA2B1, HNRNPC, HNRNPD, HNRNPH1,
HNRNPK, HOOK1, HOPX, HOTAIR, HOXB13, HOXD1, HOXD10, HP, HPR, HPSE, HPX, HR, HRG, HSD11B1, HSD17B10, HSF1, HSF4, HSP90AA1, HSP90B1, HSPA1A, HSPA1B, HSPA4, HSPA8, HSPA9, HSPD1,
HTATIP2, HTATSF1, HTN1, HTN3, HTR1A, HTR2A, HTR4, HTRA2, HTT, HUWE1, IBSP, ICAM1, ICAM2, ICAM4, ID1, ID2, IDH3A, IDO1, IER3, IFI16, IFI27, IFI30, IFIH1, IFIT3, IFN1@,
IFNA1, IFNA2, IFNB1, IFNG, IFNL1, IFNL2, IFNL3, IFT20, IFT54, IGF1, IGF1R, IGF2, IGF2BP1, IGF2R, IGFBP1, IGFBP3, IGFBP5, IGFBP7, IGH, IGSF8, IKBKB, IKBKE, IKBKG, IKZF1, IKZF2,
IL10, IL12B, IL13, IL15, IL15RA, IL16, IL17A, IL17RC, IL17RD, IL18, IL1A, IL1B, IL1R1, IL1RAP, IL1RN, IL2, IL21, IL24, IL25, IL27, IL3, IL31, IL33, IL33R, IL36B,
IL36G, IL4, IL5, IL6, IL7, ILF2, ILF3, ILK, IMMT, INCA1, INCENP, ING2, ING4, ING5, INPP4B, INS, IPO13, IQGAP1, IQGAP2, IQSEC1, IRAK1, IRAK4, IRF1, IRF2BP1, IRF3,
IRF6, IRF7, IRF9, IRS1, IRS2, ISG15, ITCH, ITGA1, ITGA2, ITGA2B, ITGA3, ITGA4, ITGA5, ITGA6, ITGA7, ITGAL, ITGAM, ITGAV, ITGB1, ITGB2, ITGB3, ITGB4, ITGB5, ITGB6, ITPR1,
ITSN2, JAG1, JAK2, JAK3, JAKMIP1, JAM3, JAZF1, JMJD6, JUN, JUNB, JUND, JUP, KAT2A, KAT2B, KAT5, KATNB1, KBTBD13, KCNA3, KCNA5, KCNB1, KCND3, KCNE1, KCNE4, KCNG3, KCNH3,
KCNIP1, KCNIP2, KCNIP3, KCNIP4, KCNJ5, KCNK9, KCNMA1, KCNMB3, KCNMB4, KCNN2, KCNN4, KCNQ1, KCTD1, KCTD15, KDM1A, KDM2B, KDM5C, KDM6A, KDR, KHDRBS1, KHSRP, KIAA0319, KIAA0586, KIF15, KIF1A,
KIF2A, KIF2B, KIF2C, KIF5B, KIR2DL2, KIR2DL3, KIR2DL4, KIR2DS2, KIR3DS1, KIRREL2, KISS1, KIT, KL, KLC1, KLC4, KLF10, KLF2, KLF4, KLF5, KLF6, KLF8, KLF9, KLHL31, KLK11, KLK3,
KLRC2, KLRD1, KLRG1, KLRK1, KMT2A, KNG1, KNL1, KPNA2, KPNA4, KPNB1, KRAS, KRT16, KRT6A, LACRT, LAIR1, LAMA4, LAMTOR5, LATS1, LATS2, LAX1, LBH, LCAT, LCK, LCN2, LDB1,
LDLR, LDLRAP1, LEF1, LEP, LEPR, LETM1, LGALS1, LGALS13, LGALS3, LGALS7, LGALS9, LGI1, LGR5, LHCGR, LHX5, LIFR, LILRB1, LILRB2, LIMA1, LIMK1, LIMS1, LIN28A, LIN28B, LINC-ROR, LMAN1,
LMNA, LMO2, LMTK2, LNPEP, LNX1, LPAR1, LPAR5, LPIN1, LPIN2, LPL, LPP, LPXN, LRAT, LRP1, LRP1B, LRP6, LRP8, LRRC4C, LRRK2, LSM1, LTA, LTBP4, LTF, LYL1, LYZ,
LZTS1, MAD1L1, MAGEA11, MAGEA2, MALT1, MAML1, MAN2C1, MANF, MAOA, MAP1LC3A, MAP2K1, MAP2K2, MAP2K4, MAP3K1, MAP3K11, MAP3K14, MAP3K2, MAP3K4, MAP3K5, MAP3K6, MAP3K7, MAP3K8, MAP4, MAPK1, MAPK14,
MAPK15, MAPK3, MAPK7, MAPK8, MAPK8IP3, MAPK9, MAPRE1, MAPRE3, MAPT, MARK2, MARVELD2, MATR3, MAVS, MAX, MBD1, MBD2, MBL2, MBTD1, MBTPS1, MC1R, MC2R, MC4R, MCAM, MCFD2, MCHR1,
MCL1, MCM7, MCOLN1, MCPH1, MDC1, MDFI, MDK, MDM2, MDM4, MECOM, MECP2, MED1, MED19, MED22, MED29, MEF2A, MEF2C, MEG3, MEN1, MEPE, MERTK, MESD, MET, METAP2, MFN1,
MFN2, MGAT2, MGAT3, MGAT5, MGMT, MGST1, MIA2, MIF, MINDY3, MIR100, MIR106A, MIR106B, MIR10A, MIR10B, MIR122, MIR1226, MIR1228, MIR124-1, MIR125B1, MIR126, MIR132, MIR135A1, MIR135A2, MIR135B, MIR137,
MIR141, MIR142, MIR143, MIR145, MIR146A, MIR150, MIR155, MIR15A, MIR16-1, MIR17, MIR181A1, MIR181A2, MIR181B1, MIR195, MIR196A1, MIR196A2, MIR196B, MIR19A, MIR200A, MIR200C, MIR203A, MIR21, MIR210, MIR214, MIR215,
MIR218-1, MIR218-2, MIR221, MIR222, MIR223, MIR23B, MIR24-1, MIR24-2, MIR25, MIR26A1, MIR27A, MIR27B, MIR29C, MIR302B, MIR31, MIR320A, MIR331, MIR335, MIR34A, MIR34C, MIR365A, MIR374A, MIR383, MIR421, MIR424,
MIR451A, MIR486-1, MIR495, MIR506, MIR517A, MIR590, MIR7-1, MIR7-2, MIR7-3, MIR888, MIR92B, MIR98, MIR99A, MIR99B, MIRLET7C, MIRLET7F1, MITF, MKRN1, MLEC, MLH1, MLH3, MLLT11, MLLT3, MLN, MMD2,
MME, MMP1, MMP14, MMP16, MMP7, MMP9, MMS19, MMUT, MNAT1, MORF4L2, MPO, MPV17, MRTFA, MS4A1, MSH2, MSH6, MSI1, MSLN, MSMB, MSR1, MST1, MSTN, MSX1, MT-ND1, MT1G,
MT2A, MTA1, MTDH, MTG1, MTG2, MTHFD1, MTHFR, MTM1, MTMR6, MTMR9, MTNR1A, MTNR1B, MTOR, MTRF1L, MUC1, MUC16, MUC2, MUC4, MUL1, MVB12A, MVB12B, MVP, MXD1, MXI1, MYB,
MYBBP1A, MYBL2, MYC, MYD88, MYH9, MYL7, MYO10, MYO19, MYO1E, MYO5C, MYO6, MYO9B, MYRIP, NAA10, NACC1, NAIF1, NALCN, NAMPT, NANOG, NASP, NBN, NCF1C, NCF2, NCF4, NCK1,
NCOA1, NCOA2, NCOA3, NCOA4, NCOA6, NCOR1, NCSTN, NDEL1, NDRG2, NDUFC2, NEDD4, NEDD4L, NEDD8, NEIL1, NEK2, NELFB, NEO1, NES, NEU3, NEUROG3, NEWENTRY, NF2, NFASC, NFATC1, NFATC2,
NFATC2IP, NFE2, NFE2L2, NFKB1, NFKB2, NFKBIA, NFKBIZ, NFYA, NFYC, NGFR, NGLY1, NHERF1, NHS, NID1, NID2, NKAP, NKX2-1, NKX2-2, NKX2-3, NKX2-8, NLGN1, NLK, NLRP10, NLRP2, NLRP6,
NMD3, NME1, NME4, NME7, NMRAL1, NMT1, NMT2, NMU, NNMT, NOC2L, NOCT, NOD1, NOD2, NONO, NOP53, NOP56, NOS1, NOS2, NOS3, NOTCH1, NOTCH2, NOTCH3, NOX3, NOX4, NOXA1,
NOXO1, NPAT, NPC1, NPHS1, NPHS2, NPM1, NPPB, NPRL2, NPW, NPY, NR0B1, NR0B2, NR1H4, NR1I3, NR2C1, NR2C2, NR2E3, NR2F2, NR3C1, NR3C2, NR4A1, NR4A2, NR4A3, NR5A1, NRBP1,
NRDC, NRG1, NRIP1, NRN1, NRN1L, NRP1, NSD2, NTN1, NTNG1, NTRK1, NTRK2, NTRK3, NUB1, NUCB1, NUCB2, NUCLEOLIN, NUDC, NUMB, NUP107, NUP133, NUP153, NUP160, NUP42, NUP62, NUP98,
NUPR1, NUSAP1, NUTM1, OAZ1, OBSL1, OCA2, OCLN, OFD1, OGG1, OGT, OIT3, OLFM4, OLIG1, OLIG2, OLR1, OPRD1, OPRK1, OPRM1, OPTN, OR1D2, ORAI1, ORC1, ORC6, OSBP, OSGIN1,
OTOF, OTUD7B, OTX2, OXSR1, OXT, P2RX7, P2RY11, P2RY12, P2RY4, P4HB, PA2G4, PAAF1, PACS1, PACSIN1, PADI2, PAFAH1B1, PAFAH1B2, PAFAH1B3, PAK1, PAK2, PAK5, PALB2, PALLD, PALS1, PANX3,
PAPPA, PAQR3, PARK7, PARP1, PARP2, PATL1, PAWR, PAX6, PCBP2, PCDH10, PCGEM1, PCGF2, PCID2, PCLO, PCNA, PCSK9, PDCD1, PDCD10, PDCD1LG2, PDCD4, PDCD5, PDCD6IP, PDE4A, PDE4B, PDE4D,
PDE5A, PDE6G, PDGFRB, PDGFRL, PDIA2, PDIA5, PDK1, PDPN, PDX1, PEA15, PECAM1, PEG3, PELP1, PER1, PEX16, PEX19, PEX26, PEX3, PF4, PGBD3, PGF, PGK1, PGR, PGRMC1, PHB1,
PHF19, PHF8, PHKA2, PHPT1, PHYHIP, PI3, PIAS1, PIAS4, PICALM, PID1, PIDD1, PIF1, PIK3C2B, PIK3C3, PIK3CA, PIK3CG, PIK3R1, PIK3R2, PIKFYVE, PILRA, PIM1, PIM2, PIN1, PINK1, PIP5K1C,
PIWIL4, PKD1, PKD1L3, PKD2, PKIB, PKM, PKN1, PKP4, PLA2G2A, PLA2G4A, PLA2G6, PLA2G7, PLA2R1, PLAG1, PLAGL1, PLAT, PLAU, PLAUR, PLCB2, PLCD1, PLCG1, PLCG2, PLD1, PLD2, PLEC,
PLEKHA8, PLEKHG6, PLG, PLK1, PLK2, PLK3, PLOD3, PLP1, PLPP1, PLPP3, PLSCR3, PMAIP1, PMCH, PMEPA1, PML, PMP22, PNKD, PNN, PNPLA3, POC1A, POC1B, PODXL2, POLA1, POLD1, POLD4,
POLE, POLH, POLI, POLM, POLR2A, PON1, PON2, PON3, POU2F1, POU2F3, POU5F1, POU5F1P3, POU5F1P4, PPARA, PPARD, PPARG, PPARGC1A, PPBP, PPEF2, PPIA, PPIB, PPIE, PPM1B, PPM1D, PPP1CA,
PPP1CB, PPP1CC, PPP1R10, PPP1R12A, PPP1R15A, PPP1R18, PPP1R1B, PPP1R2, PPP2CA, PPP2R1A, PPP2R2A, PPP2R2B, PPP2R5A, PPP2R5C, PPP3CA, PPP3CB, PPP3CC, PPP3R1, PPP6C, PPRC1, PRC1, PRDM5, PRDX1, PRDX2, PRDX6,
PREP, PRF1, PRICKLE1, PRKAA2, PRKAB1, PRKACA, PRKACB, PRKACG, PRKAR1A, PRKCA, PRKCB, PRKCD, PRKCH, PRKCI, PRKCQ, PRKCSH, PRKD1, PRKD2, PRKDC, PRKG1, PRKN, PRKRA, PRL, PRMT1, PRMT5,
PRND, PRNP, PROC, PROCR, PRODH, PROK1, PROM1, PROS1, PROX1, PRP4K, PRPF19, PRTN3, PSAP, PSCA, PSEN1, PSEN2, PSENEN, PSIP1, PSMA7, PSMB10, PSMB7, PSMB9, PSMD10, PTAFR, PTCH1,
PTEN, PTF1A, PTGDS, PTGER1, PTGS1, PTGS2, PTH, PTK2, PTK2B, PTMA, PTN, PTP4A3, PTPA, PTPN11, PTPN12, PTPN13, PTPN22, PTPN4, PTPN6, PTPRC, PTPRE, PTPRF, PTPRJ, PTPRK, PTPRM,
PTPRN, PTPRN2, PTPRT, PTPRZ1, PTRH2, PTTG1, PVR, PXN, PYHIN1, PYM1, QKI, QRFPR, RAB11FIP1, RAB11FIP2, RAB17, RAB27A, RAB39A, RAB3GAP2, RAB6A, RABGEF1, RABL6, RAC1, RAC3, RACK1, RAD18,
RAD23B, RAD51, RAD51B, RAD51C, RAD52, RAET1E, RAF1, RAG2, RAN, RANBP2, RANBP9, RANGAP1, RAP1A, RAP1B, RAP1GAP, RAPGEF3, RARA, RARB, RARRES2, RASA1, RASA3, RASD1, RASD2, RASGRF1, RASSF2,
RB1, RB1CC1, RBAK, RBBP8, RBCK1, RBFOX2, RBL1, RBM15, RBM20, RBP4, RBPJ, RCHY1, RECK, RECQL5, REEP1, REG1A, REG3A, REG3G, REG4, RELA, RELB, RELN, REN, REST, RET,
RETN, RFC2, RGMA, RGS2, RGS3, RGS4, RGS9, RHAG, RHBDD3, RHNO1, RHOA, RHOB, RHOBTB3, RHOC, RHOH, RIC8A, RICTOR, RIF1, RIGI, RILP, RIOK3, RIOX1, RIPK2, RIPOR2, RIT1,
RMDN3, RMI1, RNASE1, RNASE3, RNASEL, RND1, RND3, RNF11, RNF138, RNF168, RNF169, RNF186, RNF2, RNF213, RNF31, RNU11, RO60, ROCK1, ROCK2, RORA, RORC, RPA1, RPA2, RPA4, RPL11,
RPL13A, RPL23, RPL5, RPN1, RPRD1B, RPS13, RPS14, RPS3, RPS6KA1, RPS6KA3, RPS6KA4, RPS6KB1, RPSA, RPTOR, RRAS, RREB1, RSF1, RTN2, RTRAF, RUNX1, RUNX1T1, RUNX3, RUSC1, RUVBL1, RUVBL2,
RXRA, S100A10, S100A13, S100A7, S100A7A, S100A8, S100A9, S100B, S1PR1, S1PR2, SACS, SAFB, SAFB2, SAG, SALL4, SAMHD1, SAMSN1, SAP30, SAP30L, SATB1, SCARB1, SCARNA15, SCG5, SCGB3A1, SCHLAP1,
SCIMP, SCN1B, SCN2A, SCNN1A, SCNN1B, SCNN1G, SCOC, SCRIB, SCT, SCTR, SCYL1, SCYL2, SDC1, SDC2, SDC4, SDCBP, SDHAF2, SDHB, SEC14L1, SEC14L2, SEH1L, SELE, SELENBP1, SELENOH, SELENOP,
SELENOW, SELL, SELP, SELPLG, SEMA3A, SEMA3B, SEMA3G, SEMA7A, SENP3, SERPINA10, SERPINB2, SERPINB5, SERPINE1, SERPINF1, SET, SETD7, SETMAR, SF3A3, SF3B1, SF3B2, SFN, SFPQ, SFRP1, SFTPA1, SFTPA2,
SFTPC, SFTPD, SGK1, SGK3, SGO1, SH2B1, SH2D1A, SH3GL1, SH3GLB2, SH3RF2, SHANK2, SHANK3, SHBG, SHC1, SHC3, SHH, SHOX, SIAH1, SIGIRR, SIGLEC5, SIRPA, SIRT1, SIRT3, SIRT5, SIRT6,
SIRT7, SIX1, SKA3, SKAP2, SKI, SKIL, SKP2, SLAMF1, SLAMF7, SLBP, SLC10A1, SLC15A1, SLC17A5, SLC17A9, SLC18A1, SLC18A2, SLC19A1, SLC1A1, SLC1A2, SLC22A1, SLC22A3, SLC23A2, SLC25A4, SLC25A5, SLC26A2,
SLC26A3, SLC26A4, SLC26A6, SLC26A9, SLC27A2, SLC27A4, SLC29A3, SLC30A1, SLC30A10, SLC31A1, SLC31A2, SLC34A3, SLC38A9, SLC39A1, SLC39A8, SLC39A9, SLC44A1, SLC47A1, SLC4A1, SLC4A2, SLC4A4, SLC5A4, SLC5A8, SLC5A9, SLC67A1,
SLC6A1, SLC6A3, SLC6A4, SLC6A9, SLC7A5, SLC8A1, SLC8A3, SLC9A1, SLCO1B3, SLIT3, SLK, SLPI, SLURP1, SMAD2, SMAD3, SMAD4, SMAD6, SMAD7, SMAP1, SMARCA2, SMARCA4, SMARCAL1, SMARCB1, SMG1, SMN1,
SMN2, SMO, SMPD2, SMURF1, SMYD1, SMYD2, SNAI1, SNAI2, SNAPC1, SNCA, SND1, SNIP1, SNTA1, SNX12, SNX18, SNX33, SNX9, SOCS1, SOCS2, SOCS3, SOD1, SOD2, SOD3, SORBS2, SORL1,
SOS1, SOST, SOSTDC1, SOX3, SOX7, SOX9, SP1, SP3, SP4, SP7, SPARC, SPARCL1, SPART, SPATA31A7, SPDEF, SPECC1L, SPEN, SPHK1, SPHK2, SPI1, SPIN1, SPIN2A, SPINK1, SPINK9, SPINT1,
SPN, SPNS2, SPOP, SPP1, SPRR2A, SPRY2, SPTAN1, SPTBN1, SPX, SQSTM1, SRA1, SRC, SRCAP, SRCIN1, SRPK1, SRPX2, SRRM2, SRRT, SRSF1, SRSF3, SRXN1, SRY, SSPN, SSR4, SST,
SSTR2, SSU72, ST13, ST14, ST3GAL3, ST3GAL5, ST6GAL2, ST8SIA1, STAB1, STAB2, STAG2, STAM, STAMBP, STARD4, STARD5, STAT1, STAT3, STAT5A, STAT5B, STAT6, STAU1, STAU2, STC1, STC2, STH,
STIM1, STIM2, STING1, STIP1, STK10, STK11, STK25, STK39, STMN1, STRADA, STRAP, STUB1, STX11, STX5, STXBP1, STXBP4, SUB1, SULT2B1, SUMO1, SUPT4H1, SUPT5H, SUSD6, SUZ12, SVEP1, SWAP70,
SYK, SYNJ1, SYNM, SYNPO2, SYT13, SYVN1, TAAR1, TAAR2, TAC1, TACC3, TACR1, TACR2, TAF4B, TAF7, TAGLN, TAOK1, TAP1, TAP2, TAPBP, TARBP2, TARDBP, TAS1R1, TAS1R3, TAS2R3, TAS2R39,
TAS2R8, TAX1BP1, TBCB, TBCD, TBK1, TBL2, TBP, TBX20, TBX21, TBX3, TCF21, TCF4, TCF7, TCF7L2, TCP1, TDP1, TDP2, TEK, TELO2, TEN1, TERC, TERF1, TERF2, TERT, TES,
TET3, TEX101, TF, TFAM, TFB1M, TFB2M, TFF3, TFG, TFPI, TFPI2, TG, TGFA, TGFB1, TGFB1I1, TGFBR1, TGM2, TGS1, TH, THADA, THAP11, THBD, THBS1, THOC1, THPO, THRA,
THRAP3, THRB, THY1, TIA1, TIAM1, TICAM2, TIE1, TIGAR, TIGIT, TIMELESS, TIMM23, TIMP1, TIMP2, TIMP3, TIPE2, TIPIN, TIRAP, TJP1, TLR2, TLR3, TLR4, TLR7, TLR9, TM2D1, TMBIM1,
TMCO1, TMEM102, TMEM18, TMPRSS11D, TMPRSS13, TMSB4X, TNF, TNFAIP3, TNFAIP8, TNFRSF11B, TNFRSF12A, TNFRSF13B, TNFRSF13C, TNFRSF14, TNFRSF18, TNFRSF19, TNFRSF1A, TNFRSF21, TNFRSF4, TNFRSF6B, TNFRSF8, TNFRSF9, TNFSF10, TNFSF11, TNFSF12,
TNFSF13, TNFSF13B, TNFSF15, TNFSF9, TNIP1, TNK2, TNKS, TNRC6A, TNS2, TOB1, TOLLIP, TOM1, TOP1, TOP2A, TOP2B, TOP3A, TOPBP1, TOPORS, TOR1A, TOX4, TP53, TP53BP1, TP53BP2, TP53INP1, TP63,
TP73, TPH2, TPX2, TRA, TRAF2, TRAF3, TRAF3IP2, TRAF6, TRAPPC3, TRARG1, TRB, TRD, TREM1, TREM2, TREX1, TRG, TRGV9, TRIB1, TRIB3, TRIM21, TRIM25, TRIM28, TRIM29, TRIM32, TRIM44,
TRIM5, TRIM63, TRIM68, TRIM9, TRIOBP, TRIP10, TRIP6, TRO, TRPC1, TRPC3, TRPC5, TRPC6, TRPM1, TRPM2, TRPM3, TRPM8, TRPV1, TRPV4, TRPV5, TRRAP, TSC1, TSC2, TSG101, TSLP, TSPAN6,
TSPAN8, TSPY1, TTC31, TTK, TTLL12, TTN, TTR, TUBA4A, TUBB3, TWSG1, TXN, TXN2, TXNIP, TXNRD1, TYMP, TYRO3, TYROBP, U2AF2, UBC, UBE2D1, UBE2I, UBE2Q2, UBE2S, UBE2T, UBE3A,
UBE4B, UBIAD1, UCA1, UCHL3, UCN, UCN2, UCN3, UCP2, UFM1, UGGT1, UGT2B7, UIMC1, ULK1, UMOD, UNC80, UPF1, UQCC3, URM1, USP11, USP13, USP17L2, USP17L9P, USP2, USP22, USP36,
USP7, USP8, UVRAG, UXT, VAMP7, VAMP8, VAPB, VASP, VAV1, VCAM1, VCAN, VCL, VCP, VDAC2, VDAC3, VDR, VEGFA, VEGFC, VEGFD, VENTX, VHL, VIL1, VIM, VIP, VIPR1,
VLDLR, VPS13A, VPS28, VPS33A, VPS33B, VRK1, VWF, WAC, WASH6P, WDR26, WDR77, WDR82, WFDC2, WIF1, WIPF1, WLS, WNK1, WNK4, WNT2B, WNT3A, WNT5A, WRN, WRNIP1, WT1, WWC1,
WWOX, WWP1, WWTR1, XBP1, XIAP, XPO1, XPO5, XRCC1, XRCC3, XRCC4, XRCC5, XRCC6, XRCC6P3, YAP1, YARS1, YBX1, YES1, YWHAE, YY1, YY2, ZAP70, ZBTB1, ZBTB17, ZBTB25, ZBTB4,
ZBTB7A, ZBTB7B, ZDHHC2, ZEB1, ZFP42, ZFYVE27, ZIC1, ZMYND19, ZNF148, ZNF197, ZNF217, ZNF24, ZNF274, ZNF331, ZNF540, ZNF569, ZNF57, ZNF606, ZNF622, ZNF639, ZNF649, ZNF76, ZRANB3
